Set: GOBP_ENDOCARDIAL_CUSHION_TO_MESENCHYMAL_TRANSITION
Species: Mus musculus
Database: MSigDB 2026.2.Mm, GO biological process
Description: endocardial cushion to mesenchymal transition
Exact source: GO:0090500

Members (5):
Efna1, Has2, Hey1, Hey2, Twist1
